Gene-disease associations from all sources, text mining included, DisGeNET
Organism: Homo sapiens

HEMOLYTIC ANEMIA, NONSPHEROCYTIC, DUE TO HEXOKINASE DEFICIENCY: HK1
HEMOLYTIC UREMIC SYNDROME, ATYPICAL, SUSCEPTIBILITY TO, 1: CFH, CFHR1, CFHR3, C3AR1
HEMOLYTIC UREMIC SYNDROME, ATYPICAL, SUSCEPTIBILITY TO, 2: CD46
HEMOLYTIC UREMIC SYNDROME, ATYPICAL, SUSCEPTIBILITY TO, 3: CFI
HEMOLYTIC UREMIC SYNDROME, ATYPICAL, SUSCEPTIBILITY TO, 4: CFB, CYP21A2
HEMOLYTIC UREMIC SYNDROME, ATYPICAL, SUSCEPTIBILITY TO, 5: C3
HEMOLYTIC UREMIC SYNDROME, ATYPICAL, SUSCEPTIBILITY TO, 6: THBD
HEMOLYTIC UREMIC SYNDROME, ATYPICAL, SUSCEPTIBILITY TO, 7: TRIM25, DGKE, C17orf67
HEMOLYTIC UREMIC SYNDROME, TYPICAL: STX2, PROC, TFPI
HEMOPHAGOCYTIC LYMPHOHISTIOCYTOSIS, FAMILIAL, 3: UNC13D, FHL2
HEMOPHAGOCYTIC LYMPHOHISTIOCYTOSIS, FAMILIAL, 5: STXBP2
HEMORRHAGE, INTRACEREBRAL, SUSCEPTIBILITY TO: COL4A1, COL4A2
HEMORRHAGIC DESTRUCTION OF THE BRAIN, SUBEPENDYMAL CALCIFICATION, AND CATARACTS: JAM3
HEMOSIDEROSIS, SYSTEMIC, DUE TO ACERULOPLASMINEMIA: CP
HENNEKAM LYMPHANGIECTASIA-LYMPHEDEMA SYNDROME 1: CCBE1, FAT4, PIEZO1
HENNEKAM LYMPHANGIECTASIA-LYMPHEDEMA SYNDROME 2: FAT4
HENNEKAM LYMPHANGIECTASIA-LYMPHEDEMA SYNDROME 3: ADAMTS3
HEPATIC LIPASE DEFICIENCY (disorder): LIPC, HMGCL, APOB, CETP, LDLR
HEPATITIS B VIRUS, SUSCEPTIBILITY TO: IFNAR2
HEPATITIS C VIRUS, SUSCEPTIBILITY TO: PTPRC
HEPATOSPLENIC LYMPHOMA: NOS1, NOS2
HER-2 protein overexpression: EGFR, ERBB2, BRCA1, ESR1
HEREDITARY HEMORRHAGIC TELANGIECTASIA 1: ENG
HEREDITARY HEMORRHAGIC TELANGIECTASIA-RELATED PULMONARY ARTERIAL HYPERTENSION: ACVRL1, ENG
HEREDITARY MOTOR AND SENSORY NEUROPATHY, TYPE IIC (disorder): TRPV4, MAD2L1BP, KIF1B, HMN7A, GDAP1
HEREDITARY RENAL CANCER ASSOCIATED 1: VHL, RNF139
HERMANSKY-PUDLAK SYNDROME 10: AP3D1
HERMANSKY-PUDLAK SYNDROME 2: AP3B1, AP3D1, TFF1, BHLHE22, GOLPH3
HERMANSKY-PUDLAK SYNDROME 3: HPS3, CP, HPS1, TFF1, AP3B1
HERMANSKY-PUDLAK SYNDROME 4: HPS4, HPS1
HERMANSKY-PUDLAK SYNDROME 6: HPS6, TYRP1
HERMANSKY-PUDLAK SYNDROME 7: DTNBP1
HERMANSKY-PUDLAK SYNDROME 8: BLOC1S3, MARK4
HERMANSKY-PUDLAK SYNDROME 9: BLOC1S6
HERPES SIMPLEX ENCEPHALITIS, SUSCEPTIBILITY TO, 2: TLR3
HETEROTAXY, VISCERAL, 7, AUTOSOMAL: MMP21
HETEROTAXY, VISCERAL, 8, AUTOSOMAL: PKD1L1
HEXA, CZECHOSLOVAKIAN ALLELE PHENOTYPE: HEXA
HIGH BONE MASS: LRP5
HIGH DENSITY LIPOPROTEIN CHOLESTEROL LEVEL QUANTITATIVE TRAIT LOCUS 11: LPL
